# IM95

Organism: Homo sapiens
Source: Harmonizome dataset CCLE Cell Line Gene Mutation Profiles
Set type: cell line
Association: gene-cell line associations by mutation of gene in cell line
Measurement: gene mutation by hybrid capture sequencing

cell line derived from stomach (Cancer Cell Line Encyclopedia)

Genes (336):
MAP3K14, RASGRF2, AXIN1, TEC, FLT4, PLPP5, SOX2, WNK1, BAX, CTBP2, SP140, TIAM1, PCDH15, PATZ1, FOXO3, KLK7, RPS6KA5, BRF2, CLK3, VPS13B, KTN1, ACVR2A, ITGB4, NR1H2, HOXD11,
MDM2, ATP8B1, MCF2, TGS1, CXCR4, HOXD13, PORCN, LRRK2, TSC1, SPEN, ARHGEF12, GNAS, BIRC2, KMT2C, SORL1, CHIC2, TNIK, PDGFRB, BMP4, CEP43, DFFA, PXDN, RAF1, LAMP1, SPTAN1,
P2RX7, ADAMTS19, MAML3, TNN, MAP3K7, PCSK7, ARHGAP29, PIK3CA, KSR1, ILK, NUP214, ABL2, NCOA3, KMT2A, ASPH, NUP133, RPS6KL1, FGFR3, MAPKBP1, CDKL3, FN1, POMK, CTNNA2, MAP3K20, MAP3K1,
TTN, CDC7, MAPK14, CYP1B1, MCM4, RAD21, MAPK7, CYB5R4, PDZRN4, TP53BP1, COQ8A, LHFPL6, MERTK, MTMR11, SOST, SACS, TNK2, CSNK1G3, DDR2, FIP1L1, EPHA2, AKAP9, PRKDC, GRIA3, CASP8,
NYNRIN, GAS7, MAML1, RIMS2, CPAMD8, ABL1, HDLBP, PIK3C2G, CASP3, CNTN6, DTX1, PAX5, BRSK2, LRRC2, FGF20, MYLK, SIRT1, ADGRB1, MECOM, RPL22, DCLK1, ARHGEF10, IKBKB, VEGFC, STK40,
ALPK1, ZNF423, TOP2A, PTEN, NPR2, TGFBR2, ROS1, RAD50, APAF1, CASP4, DLC1, ADAM22, EPS15, DAPK1, GUCY2C, MCM3AP-AS1, MLLT3, COPS5, AXL, ATM, PREX2, SNRK, NCAM1, NFATC1, PPM1E,
ADCK1, KSR2, ATF2, NPRL2, BIRC6, CHD9, RBL1, CHRNA5, TGFB3, ATR, INHBA, TMEM123, CARD9, CDK11A, TRRAP, OR4E2, AKAP6, EWSR1, PIK3C2B, PMS1, PLK3, EGFR, RELA, STK3, MAP4K3,
MLLT6, PIK3C2A, CDK11B, ACVR1C, CNTN5, CHL1, CLK1, KAT6B, HDAC4, HIPK1, HMMR, RGL2, BNIP3, TNKS2, ABI1, VRK1, RUNX1, TP63, MAP3K5, PDIK1L, SMARCA4, RHEB, FASN, CASP7, AKT3,
TTBK1, MRTFA, PDE4DIP, COL3A1, SMG1, LRP1, STAT5A, BCR, EPHB1, ITPR2, HNRNPA2B1, SIK3, ARID1A, LTBR, CRTC1, PAPPA, STK25, PIP5K1C, SMAD4, FNBP1, AAK1, EP300, TLR7, CDH1, AKAP12,
BMP2K, XPA, UNC79, VDR, UBR5, RECQL4, PHIP, HAPLN1, TAF1L, SCYL3, CHD8, RBBP8, TRIO, AURKC, CSMD3, NPM1, PIK3R1, CREB3L2, MSH3, RASA1, MAPK10, KALRN, MAF, SEPTIN5, EDNRA,
UNC13C, MAP3K13, WNK4, SRPK1, HNF1A, SMURF2, EIF4A2, NUAK1, RGS22, BUB1B, HSP90B1, PCM1, CYLD, ALS2, PDK4, CAMKK2, MAML2, DOCK3, BIRC5, IGF1R, MAP2K7, GPC3, YES1, TRIB2, ACACA,
OR2L13, MGA, FBXW7, TENM1, TGFB2, BICRA, CLK4, MYCL, CNTRL, CCNT1, WDHD1, OMD, PGR, ATRX, MAP4K5, EDN1, FGFR1, CDK18, PAX3, TRIM37, EPHA6, JAG1, MAP2K1, RRM2, CXCL12,
DGKB, NIPBL, GMPS, TPM4, ZBTB16, RGL1, TPR, MAPK3, STK31, TTK, RPS6KB2, RAD51B, HIF1A, TRPS1, CLTCL1, AKAP4, TBX18, DACH1, NFKBIA, NPR1, CARD11, VEGFD, ADGRG4, RHOA, BLM,
DST, RIF1, HOXC13, ACACB, NR4A3, LRP1B, LZTR1, PPP3CB, NACA, ADAM28, MYH1
